volume-sensitive chloride channel activity
Xenopus tropicalis, Gene Ontology annotations

Enables the transmembrane transfer of a chloride ion by a volume-sensitive channel. A volume-sensitive channel is a channel that responds to changes in the volume of a cell.

Identifier: GO:0072320
Parent terms: is a volume-sensitive anion channel activity; is a chloride channel activity
Aspect: molecular function
Evidence codes: IBA biological aspect of ancestor; ISS sequence or structural similarity

Genes annotated directly (3):
- ttyh1 (tweety family member 1): enables, ISS; IBA
- ttyh3 (tweety family member 3): enables, IBA
- ttyh2 (tweety family member 2): enables, ISS; IBA
